GO term: response to DNA damage checkpoint signaling
Species: Drosophila melanogaster
Database: Gene Ontology annotations
Description: A process that occurs in response to signals generated as a result of DNA damage checkpoint signaling.
Identifier: GO:0072423
Synonyms: DNA damage checkpoint effector process; response to signal involved in DNA damage checkpoint
Parent terms: is a response to DNA integrity checkpoint signaling
Aspect: biological process
Evidence codes: IEA electronic annotation

Genes annotated directly (1):
- CG18171 (uncharacterized protein): involved in, IEA
